Organism: Nakaseomyces glabratus CBS 138
Source: Gene Ontology annotations
Aspect: biological process
Evidence codes: IEA electronic annotation

Genes annotated directly (3):
- CAGL0H00682g: acts upstream of or within, IEA
- CAGL0L10582g: acts upstream of or within, IEA
- CWH41 (mannosyl-oligosaccharide glucosidase): acts upstream of or within, IEA

Further genes annotated to more specific terms (6):
- TPS2 (trehalose-phosphatase TPS2)
- TPS1 (alpha,alpha-trehalose-phosphate synthase (UDP-forming) TPS1)
- NTH2
- ATH1 (alpha,alpha-trehalase ATH1)
- SNF1 (AMP-activated serine/threonine-protein kinase catalytic subunit SNF1)
- NTH1

GO term: oligosaccharide metabolic process
The chemical reactions and pathways involving oligosaccharides, molecules with between two and (about) 20 monosaccharide residues connected by glycosidic linkages.
Identifier: GO:0009311
Synonyms: oligosaccharide metabolism
Parent terms: is a carbohydrate metabolic process
Child terms with annotated genes: disaccharide metabolic process (6); oligosaccharide catabolic process (3)
